# spherical high-density lipoprotein particle

Organism: Homo sapiens
Source: miEAA, miRPathDB GO Cellular component mature

microRNAs (1):
hsa-miR-766-3p
